Set: GOBP_REGULATION_OF_SYNCYTIUM_FORMATION_BY_PLASMA_MEMBRANE_FUSION
Species: Mus musculus
Database: MSigDB 2026.2.Mm, GO biological process
Description: regulation of syncytium formation by plasma membrane fusion
Exact source: GO:0060142

Members (84):
Scgb3a1, Rpl12, Rpl10a, Rplp2, Rpl30, Rpl6, Gdf15, Rpl8, Stat1, Cxcl10, Cxcl12, Rpl34, Rpl26, Rpl23, Rpl35, Rpl3l, Rpl18, Flt3l, Gcm1, Myod1, Rpl15, Rpl9, Rpl37, Rpl27, Rpl18a,
Rplp0, Ehd2, Tyrobp, Rpl7a, Mapk14, Tnfsf14, Rpl32, Dcstamp, Rpl7, Adgrb1, Camk1, Syna, Capn2, Ehd1, Smarca4, Rpl13a, Rpl17, Trem2, Ripor2, Rpl11, Rpl23a, Tmem182, Rpl39, Myog, Nfatc2,
Rpl41, Nfe2, Rpl24, Adam9, Rpl21, Il36g, Cd53, Rapgef3, Rpl31, Cflar, Rpl19, Rpl27a, Il4, Rpl29, Uba52, Rpl37a, Ocstamp, Rpl13, Rpl28, Rpl35a, Il4ra, Cxcl9, Rpl38, Rpl5, Rpl4,
Rplp1, Rpl36, Ccl8, Plekho1, Rpl14, Dnmt1, Synb, Rpl10, Rpl36a
